# ZNF654 (zinc finger protein 654)

Organism: Homo sapiens
Source: ChEA3 tissue library, prostate
Content: genes co-expressed with the factor in samples of this tissue

Co-expressed genes (300):
REST ZBTB11 RYBP PBRM1 MOB1B KLHL8 ZNF148 RAB33B LARP1B METTL14 BLTP3B CHM NSUN3 EPM2AIP1 GMCL1 ARFGEF1 RMND5A ZNF518B APPL1 BCLAF1 MMAA PANK3 FNIP1 FZD3 ZFP28
RBPJ KIDINS220 USP46 NR1D2 TMEM170B ARB2A KIAA1143 CCDC186 CAPN7 LCORL NEK4 BMPR2 XRN1 AASDH RBM41 JMY SLAIN2 ZNF800 GPATCH2 DENND4C TMF1 GSK3B SP3 LNPK ZFYVE16
STX17 ZNF254 MAP3K2 UBA5 ZC2HC1A FRS2 ZNF197 SPTY2D1 MSH3 FAM13B PREPL CPEB4 KIAA0232 TRIM23 ZBTB41 CEP97 USP37 CREB1 ACTR8 KIF3A RO60 LIN7C SLC30A9 TOPORS DNAJB14
MSL2 PIK3C2A FOXO3 CEP63 USP47 PWWP2A ATP11B SPAST EEA1 ZNF721 ARFIP1 FCHO2 RAB21 LATS1 SLC49A4 DCUN1D1 NFXL1 CCSAP DYNC1LI1 KLHL28 ZNF81 STRN RLIM MIER3 MED23
ZNF134 SCYL2 PJA2 UBXN2B PGGT1B AFF4 MFSD8 ZDHHC17 FMR1 UBE3A USP45 VPS37A TRAPPC11 ARRDC3 PUS10 ABHD18 SERINC1 PLA2G12A FYTTD1 TOP2B MINDY2 SNAPC3 RBAK USF3 ZBTB21
DAAM1 APOOL USP9X ODR4 MAP3K1 C9orf72 RB1CC1 STAU2 TSLIG2 TMEM106B TMEM87B ZNF28 ZNF852 WASHC4 TAPT1 PIK3CA HYCC2 SNX13 NR3C2 FBXL4 TBC1D19 PEX13 GCFC2 ZNF433 SBNO1
SENP7 LMBRD2 ZNF260 VHL ATP7A UBR3 KIF5B CERT1 TTC3P1 SECISBP2L CHMP2B RAPGEF2 ZNF595 ZNF682 CEP85L FARP2 C5orf24 RRAGD MED13 TNKS GXYLT1 PPIL4 FRYL MATCAP2 UFL1
ZBTB44 KDM7A NUFIP2 CNST ROCK2 ATP6V1A UBR1 MAP2K4 VCPIP1 ZNF510 WDR7 SPOPL FBXW7 ETFDH HEATR5B LAMTOR3 XIAP USO1 BMP2K ZNF644 RAB30 CRYBG3 NEK1 MARVELD2 GALNT4
CDC40 CDC42SE2 DENND6A MORC3 KDM5B STX19 SOCS6 RNF141 PTPN4 RCHY1 ZNF836 CNOT4 SEC24B JAK2 RAB22A CLCN3 TXNDC16 ZNF597 ZNF100 SCARB2 ARL6 MARCHF6 SCAF11 TCAIM PPM1L
LYSMD3 RETREG1 SELENOI MAP3K13 ZNF93 CSNK1G3 SLC35A5 RRM2B MAN1A2 UBXN7 SP4 WAC GFPT1 CCNT2 ZMAT3 CHIC1 IFNAR1 SRPK2 ZNF41 TSNAX CUL3 SGMS2 GAB1 PRKAR2B RAPGEF6
ZNF708 TP53INP1 EXOC8 CMTM6 VPS41 FNBP1L KLHL24 NGLY1 BCKDHB THUMPD3 POLK OCLN UEVLD RAB5A DENND1B TRPM7 ZDHHC21 MANBA ZNF658 SMCHD1 BDP1 RAB3GAP2 MTX3 PUM2 ZNF736
DCAF17 BRCC3 ZNF92 THRB TDRP ARL13B GPRASP3 PURB PAIP2B AP1AR SLC9A7 SENP2 GTPBP8 SPTLC2 PHF3 G3BP2 ZNF680 TMEM161B OSBPL8 UTP14C FAM199X DTWD2 SHOC2 DIP2B CDC73
